spermidine metabolic process
Mus musculus, Gene Ontology annotations

The chemical reactions and pathways involving spermidine, N-(3-aminopropyl)-1,4-diaminobutane.

Identifier: GO:0008216
Synonyms: spermidine metabolism
Parent terms: is a polyamine metabolic process
Child terms with annotated genes: spermidine biosynthetic process (4); spermidine catabolic process (2)
Aspect: biological process
Evidence codes: IBA biological aspect of ancestor; IEA electronic annotation; ISA sequence alignment; ISO sequence orthology

Genes annotated directly (2):
- Dhps (deoxyhypusine synthase): involved in, IBA; IEA; ISO
- Sat2 (spermidine/spermine N1-acetyl transferase 2): acts upstream of or within, ISA PMID:12803540

Further genes annotated to more specific terms (5):
- Amd1 (S-adenosylmethionine decarboxylase 1)
- Srm (spermidine synthase)
- Paox (polyamine oxidase (exo-N4-amino))
- Amd2 (S-adenosylmethionine decarboxylase 2)
- Odc1 (ornithine decarboxylase, structural 1)
